ebselen
Homo sapiens, DSigDB

Evidence: PubChem bioassay activity

Targets (63):
- ABHD5 (abhydrolase domain containing 5, lysophosphatidic acid acyltransferase): IC50 1.101 uM; IC50 3.41 uM
- ALDH1A1 (aldehyde dehydrogenase 1 family member A1): Potency 0.1259 uM; Potency 0.2239 uM; Potency 0.4467 uM
- ALOX12 (arachidonate 12-lipoxygenase, 12S type): Potency 2.5119 uM; Potency 3.1623 uM
- ALOX15 (arachidonate 15-lipoxygenase): Potency 0.0631 uM; Potency 0.3981 uM
- ARRB1 (arrestin beta 1): IC50_MICROM 1.524 uM
- BAZ2B (bromodomain adjacent to zinc finger domain 2B): Potency 1.4125 uM
- CBX1 (chromobox 1): Potency 25.1189 uM
- CTDSP1 (CTD small phosphatase 1)
- CYP19A1 (cytochrome P450 family 19 subfamily A member 1): Potency 29.8493 uM
- CYP1A2 (cytochrome P450 family 1 subfamily A member 2)
- CYP2C19 (cytochrome P450 family 2 subfamily C member 19): Potency 0.1259 uM; Potency 1.5849 uM
- CYP2C9 (cytochrome P450 family 2 subfamily C member 9): Potency 0.0794 uM; Potency 1.0 uM
- CYP2D6 (cytochrome P450 family 2 subfamily D member 6 (gene/pseudogene)): Potency 1.0 uM; Potency 10.0 uM
- CYP3A4 (cytochrome P450 family 3 subfamily A member 4): Potency 3.9811 uM; Potency 25.1189 uM
- DLD (dihydrolipoamide dehydrogenase)
- EHMT2 (euchromatic histone lysine methyltransferase 2): Potency 0.0708 uM; Potency 0.5012 uM; Potency 1.4125 uM
- EIF4G1 (eukaryotic translation initiation factor 4 gamma 1): Absolute IC50 1.15 uM
- ERAP1 (endoplasmic reticulum aminopeptidase 1)
- FEN1 (flap structure-specific endonuclease 1): Potency 79.4328 uM
- G6PD (glucose-6-phosphate dehydrogenase): IC50_Mean 13.2 uM
- GBA1 (glucosylceramidase beta 1): Potency 22.3872 uM
- GCK (glucokinase): Potency 14.1254 uM
- GCKR (glucokinase regulator): Potency 14.1254 uM
- GLA (galactosidase alpha): Potency 25.1189 uM
- GLS (glutaminase): Potency 2.8184 uM; Potency 6.3096 uM
- GMNN (geminin DNA replication inhibitor): Potency 18.3564 uM
- GNAI1 (G protein subunit alpha i1): Potency 12.5893 uM
- GPR183 (G protein-coupled receptor 183)
- HKDC1 (hexokinase domain containing 1)
- HNF4A (hepatocyte nuclear factor 4 alpha)
- HPGD (15-hydroxyprostaglandin dehydrogenase): Potency 0.3548 uM; Potency 0.631 uM; Potency 0.7079 uM
- IDE (insulin degrading enzyme)
- IDH1 (isocitrate dehydrogenase (NADP(+)) 1): Potency 23.1093 uM
- IL1B (interleukin 1 beta)
- ITGA4 (integrin subunit alpha 4)
- KAT2A (lysine acetyltransferase 2A): Potency 0.2512 uM; Potency 0.3548 uM; Potency 0.3981 uM; Potency 0.7943 uM
- MDM2 (MDM2 proto-oncogene)
- MDM4 (MDM4 regulator of p53)
- MPHOSPH8 (M-phase phosphoprotein 8): Potency 2.9935 uM; Potency 5.0119 uM
- MPI (mannose phosphate isomerase): IC50_Mean 0.19 uM
- MRGPRX1 (MAS related GPR family member X1)
- NCF1 (neutrophil cytosolic factor 1): Absolute IC50 0.39 uM
- PABPC1 (poly(A) binding protein cytoplasmic 1)
- PADI4 (peptidyl arginine deiminase 4)
- PHOSPHO1 (phosphoethanolamine/phosphocholine phosphatase 1): IC50_Mean 0.111 uM
- PKM (pyruvate kinase M1/2): Potency 5.7988 uM; Potency 6.3096 uM; Potency 10.0 uM
- PLIN1 (perilipin 1): IC50 3.41 uM
- PLIN5 (perilipin 5): IC50 1.101 uM
- PLK1 (polo like kinase 1): Potency 2.9935 uM
- PMM2 (phosphomannomutase 2): IC50_Mean 0.672 uM
- POLB (DNA polymerase beta): Potency 3.1623 uM
- PRMT1 (protein arginine methyltransferase 1)
- PTGER2 (prostaglandin E receptor 2)
- RGS12 (regulator of G protein signaling 12): Potency 12.5893 uM
- RGS4 (regulator of G protein signaling 4): Potency 0.6702 uM
- SENP6 (SUMO specific peptidase 6)
- SENP7 (SUMO specific peptidase 7)
- SENP8 (SUMO peptidase family member, NEDD8 specific)
- STK33 (serine/threonine kinase 33)
- TAAR1 (trace amine associated receptor 1)
- TDP1 (tyrosyl-DNA phosphodiesterase 1): Potency 1.4125 uM; Potency 2.5119 uM; Potency 3.2643 uM; Potency 4.4668 uM
- TLR9 (toll like receptor 9)
- VDR (vitamin D receptor): Potency 2.8184 uM; Potency 7.0795 uM; Potency 7.9433 uM; Potency 17.7828 uM
